NCI-H358
Homo sapiens, Harmonizome dataset GDSC Cell Line Gene Expression Profiles

Set type: cell line
Association: gene-cell line associations by differential expression of gene across cell lines
Measurement: gene expression by microarray

High expression (85):
GAR1, HTR2C, ATP8B3, PLA2G12A, FCRL2, MAGEA8, CRIP2, RPS6KB1, MAPK9, RARG, CDC73, WDR45B, ZNF544, NXF2, ADAM15, MARK3, TRMT13, DNM3, PGGT1B, MAN2B2, ZFAND1, PIGL, SURF2, DHRS2, COPS2,
NCBP1, PLCB1, SCFD1, UCHL5, CTSC, GCNT1, RPS6KA3, UBA6, SRSF8, DPY19L4, PEX13, MRFAP1L1, WDR73, ASB7, MRPL58, DCTD, CAB39, STK3, EMC2, ITGB6, ISG20L2, ZNF528, RRS1, FUBP3, CDC37L1,
TMEM156, WDR74, RB1CC1, TMEM87A, ZNF227, EDNRA, ABCA11P, TRIP11, SULT1E1, MB, E2F5, BMPR1B, SYNJ2BP, GBA3, NME7, LYPLA2, PAX9, ABCE1, ARSF, ARFGEF1, ZNF614, ZNF200, AP4S1, PIH1D1, MAPKAPK5,
GALK2, RCHY1, ZNF7, SCEL, OR12D2, MMP13, SLC30A9, GMPR2, RNF17, NGDN

Low expression (156):
TXNL1 EPS15L1 AGFG2 PHF14 TBC1D17 ECH1 WNT6 ITGB3 SYNPO SLC17A7 BAX DCSTAMP INCENP GIPC2 EVL KLHL29 ASIC3 MICAL1 PPP6R1 BGLAP SESN1 PNPLA2 HTR2A AP2A2 NEO1
CASP9 IGFLR1 MYH8 AADAC CIC MYCNOS EPX TAS2R1 FMO4 NCAM1 LRCH1 ABCA6 LIMK1 ATP1B3 PRKACA BLMH SH2B3 IFNAR2 SYT5 SAA3P SPATS2 NDUFB8 KRT32 NXPE3 MARCHF8
H3-4 ENTPD1 OAZ1 CTIF IL9R KCNH6 KBTBD4 BBC3 EFS ENPP2 MYH7 CLN3 CKAP5 NPFF LRRC17 NCK2 ZAP70 TECR CCL16 PPIA PDSS2 PIAS2 ROBO3 IL13 KCTD7
ANKRD26 CDON ARR3 FAR2 APOM CSF1R CCDC93 FLNC VAMP1 BAMBI RANBP3 GRIA1 RND2 MSI1 STARD13 MAPT GCDH ATRNL1 NIPA2 HLA-DQB2 DEGS1 OGDH COMMD9 SPN ASRGL1
FLT4 KCNC1 LHX5 LRP3 MAPK8 UBA52 GPR135 CTNNA2 CXCR2 NCAPD2 ITPR2 MEP1B HCRT MED16 TTC21B ATXN7L1 PRKCQ NR1H3 LILRA2 ARF5 DYRK4 HOXB6 UQCRC2 MEOX1 TM6SF1
RASGRP2 PIDD1 SUGP1 ADRA2B RNF167 DLEU2 NUCB2 PIGN NAALAD2 HRAS SPTAN1 PEBP1 LMNB2 LSS DVL2 ARHGAP17 SGTA TULP3 NLGN4X PEX26 DBI LIN28A PLA2G5 KLK15 ALG12
IRAK3 SP4 CYSLTR1 APAF1 MVD LPAR3
